PRR7-AS1
Homo sapiens, Enrichr library lncHUB lncRNA Co-Expression

Set type: genes whose expression correlates most with the named gene across public RNA-seq samples
Resource: https://amp.pharm.mssm.edu/lnchub/

Genes (100):
ADAT2, ADGRE2, AGO4, ANKRD44, ARL17A, ARL17B, ARRDC5, ATAD5, ATG16L2, ATP8B4, BIN2, BTBD18, C11orf21, CARD8, CCDC200, CD33, CEP152, CLEC12A, CNTRL, CSF3R, DCLRE1C, DENND4B, DNAH1, DNHD1, DOCK2,
DOCK8, DOK3, EBLN2, FAM186B, FAM229A, FLT3, GAB3, GAPT, HELB, HSH2D, INPP5D, IRAK3, ITGA4, KMT2D, LINGO3, LRRC37A, LRRC37A2, MACROH2A1, MIS18BP1, MPHOSPH9, MSH5, MYO1F, NCKAP1L, NFE2, NKTR,
NPIPB12, NPIPB13, NPIPB2, NPIPB3, NPIPB4, NPIPB5, NPIPB6, NPIPB8, NPIPB9, NUTM2G, OGT, P2RX1, PARVG, PEAK3, PLCB2, POLG2, PRAM1, RAB37, RASGRP2, RASGRP4, RGL4, RGS18, RNF24, RPA4, RSKR,
S100Z, SEC31B, SPDYE1, SPDYE16, SPDYE2, SPDYE21, SPDYE2B, SPDYE3, SPDYE5, SPDYE6, SPDYE8, SPDYE9, SPN, TEC, TEX52, TMEM71, TNRC6B, TSPAN32, TSSK3, TSSK4, WDFY2, ZNF169, ZNF207, ZNF70, ZNF852
